Organism: Homo sapiens
Source: Enrichr library Rare Diseases AutoRIF ARCHS4 Predictions
Set type: genes associated with a disease
Resource: https://amp.pharm.mssm.edu/geneshot/

Genes (200):
ABCC1, ABCD1, ACTN4, ADAM15, AMPD3, ANAPC2, ANXA11, AP5B1, AP5Z1, APH1A, ARAP1, ARHGAP31, ARHGEF11, ARHGEF2, BCL3, CAPN1, CAPNS1, CAPZB, CAST, CEBPB, CERS3, CHMP4B, CHPF2, CLCN7, CLPTM1,
CLTB, CMTR1, CNOT12, CREG1, CTDSP1, CTSD, CTSH, CTSZ, DHX58, DNM2, DSC3, DSP, EFHD2, EHBP1L1, EHD1, EHD4, ELF4, ELL, ERF, FAM120A, FBRS, FCGRT, FLII, FOSL2, FURIN,
GAA, GAK, GJB2, GNAI2, GNB2, GRAMD1A, GRINA, GRN, HELZ2, HLA-A, ICAM1, IER3, IFFO2, IFNGR2, IGF2R, IL13RA1, IL4R, INF2, ISY1-RAB43, ITPKC, JUP, KDM5C, KHNYN, LAD1, LAMP1,
LAP3, LASP1, LGALS9, LILRB2, LMNA, LRP10, MAN2B1, MAPK13, MAPKAPK2, MBD2, METRNL, MGAT1, MGAT4B, MICALL1, MINK1, MMP14, MOGS, MVP, MYH9, MYO1E, MYO9B, N4BP1, NDST1, NFKB1, NFKB2,
NIBAN2, NINJ1, NIPAL4, NOP9, NUCB1, OGFR, P4HB, PACSIN2, PARP10, PARP12, PERP, PFKFB3, PHRF1, PI4K2B, PIM3, PKP3, PLAUR, PLCB3, PLEKHM2, PLEKHO2, PLXNB2, PML, PNPLA6, PPARD, PPP1R18,
PPP6R1, PRKCD, PSAP, PTPN1, PXN, RAB35, RAB5C, RAPGEF1, RELB, RIPK1, RNF19B, RNH1, RPS6KA4, RRBP1, RXRA, S100A11, SACK1G, SBNO2, SDC1, SDC4, SDF4, SEC61A1, SEPTIN9, SFN, SH3BP1,
SIGLEC1, SIRPA, SLC15A3, SLC16A3, SLC38A10, SLC39A7, SNX33, SNX9, SPHK1, SPSB1, SQOR, SRC, STAT6, STK24, SUPT6H, SZRD1, TAOK2, TAP1, TBC1D2, TBC1D2B, TCIRG1, TFE3, TGOLN2, TICAM1, TJP2,
TLN1, TMBIM1, TMEM127, TMEM259, TMEM63B, TNFAIP2, TNFRSF14, TNFRSF1A, TNIP1, TOM1, TRAF1, TRIM25, TRIM29, TRIP10, TYMP, UBE2Z, UNC93B1, UPF1, VASP, WDR1, WDR81, ZC3H12A, ZDHHC5, ZNF710, ZNFX1

Gene set: Bowen's disease
